Organism: Rattus norvegicus
Source: miEAA, Cellular miRNAome Highly expressed mature

microRNAs (10):
rno-let-7b-5p, rno-let-7c-5p, rno-let-7f-5p, rno-let-7g-5p, rno-let-7i-5p, rno-miR-142-5p, rno-miR-146a-5p, rno-miR-150-5p, rno-miR-155-5p, rno-miR-26b-5p

microRNA set: Highly expressed in CD27 IgG cell
